# lin-14 (Protein lin-14) (part 2 of 3)

Organism: Caenorhabditis elegans
Source: TF2DNA, genes with a predicted binding site upstream

Predicted targets, continued:
F47C12.11, F47C12.12, F47C12.7, F47D12.3, F47D2.11, F47E1.2, F47E1.5, F47F2.1, F47F2.2, F47G3.4, F47G4.4, F48B9.3, F48B9.8, F48C1.5, F48C1.8, F48D6.4, F48E3.2, F48E3.6, F48E8.3, F48E8.8, F48G7.12, F48G7.5, F48G7.7, F48G7.9, F49C12.1,
F49C12.11, F49C12.12, F49C12.15, F49C12.2, F49C12.6, F49C12.7, F49C12.9, F49D11.10, F49D11.3, F49D11.4, F49D11.7, F49E11.7, F49E12.12, F49E12.7, F49E8.6, F49F1.10, F49F1.12, F49F1.14, F49F1.9, F49H12.3, F49H6.15, F49H6.17, F49H6.5, F52A8.1, F52B11.2,
F52B5.2, F52B5.7, F52C6.12, F52C6.13, F52C9.3, F52C9.5, F52D1.2, F52D10.2, F52D10.6, F52E1.17, F52E1.3, F52E1.5, F52E10.4, F52E4.5, F52F10.2, F52F12.8, F52G3.3, F52G3.4, F52G3.5, F52H2.5, F52H3.6, F53A2.1, F53A2.11, F53A2.3, F53A2.9,
F53A3.1, F53A9.6, F53A9.8, F53B1.3, F53B1.8, F53B1.9, F53B3.3, F53B6.7, F53B7.4, F53C11.5, F53C3.4, F53F1.2, F53F1.3, F53F1.6, F53F4.12, F53F4.2, F53F4.4, F53F4.7, F53F8.3, F53G12.9, F53G2.1, F53G2.3, F53G2.8, F53H2.3, F53H4.2,
F53H8.3, F54B11.5, F54B11.7, F54B11.8, F54B8.4, F54C1.6, F54C1.8, F54C8.1, F54C8.6, F54C8.7, F54D1.6, F54D10.9, F54D11.3, F54D12.10, F54D12.11, F54D12.4, F54D5.15, F54D5.2, F54D5.23, F54D5.4, F54D5.5, F54E12.2, F54E2.4, F54E4.2, F54E4.3,
F54E7.9, F54F11.1, F54F12.2, F54F7.2, F54F7.3, F54F7.6, F54F7.8, F54F7.9, F54G2.1, F54G2.2, F54H12.2, F54H12.4, F54H12.5, F54H12.8, F54H5.2, F54H5.5, F55A11.11, F55A11.4, F55B11.4, F55B12.10, F55B12.2, F55C12.4, F55C12.6, F55C7.2, F55C9.11,
F55C9.15, F55E10.1, F55E10.4, F55E10.5, F55F8.2, F55F8.8, F55G1.1, F55G1.6, F55G1.7, F55G11.1, F55G11.6, F55G11.7, F55G7.1, F55G7.4, F55H12.4, F56A11.6, F56A11.7, F56A4.10, F56A4.11, F56A4.4, F56A4.6, F56A6.5, F56A8.3, F56A8.5, F56B6.6,
F56C3.1, F56C3.3, F56C3.5, F56C3.7, F56C3.8, F56C3.9, F56C4.2, F56C9.10, F56C9.3, F56C9.8, F56D1.1, F56D2.2, F56D2.5, F56D5.2, F56D5.3, F56D5.5, F56D5.9, F56D6.11, F56D6.8, F56D6.9, F56G4.7, F56H1.3, F56H6.1, F56H6.7, F56H6.9,
F56H9.2, F56H9.6, F56H9.8, F57A10.2, F57B1.5, F57B1.6, F57B1.8, F57B1.9, F57C12.2, F57C12.6, F57C2.5, F57C7.4, F57C9.4, F57F4.2, F57F5.3, F57G12.1, F57G8.7, F57H12.5, F57H12.6, F58A4.1, F58B3.6, F58B4.6, F58B4.7, F58D2.4, F58D2.5,
F58D5.3, F58D5.8, F58E2.2, F58E2.5, F58E6.11, F58E6.4, F58E6.6, F58F12.3, F58F6.6, F58F9.1, F58F9.10, F58F9.11, F58F9.3, F58F9.6, F58F9.8, F58F9.9, F58G1.2, F58G1.9, F58G6.7, F58H1.2, F58H1.6, F58H1.7, F58H10.1, F59A2.2, F59A3.12,
F59A3.7, F59A6.10, F59A6.12, F59A6.2, F59A6.4, F59A7.11, F59B1.8, F59B2.14, F59B2.8, F59C12.4, F59D12.5, F59E12.6, F59E12.8, F59F3.6, F59F4.3, F59F5.7, F59H6.2, faah-5, fah-1, famh-161, famp-1, far-7, fars-1, fars-2, fat-2,
fat-4, fat-6, fat-7, fax-1, fbp-1, fbxa-103, fbxa-104, fbxa-105, fbxa-112, fbxa-120, fbxa-125, fbxa-135, fbxa-147, fbxa-148, fbxa-149, fbxa-153, fbxa-154, fbxa-155, fbxa-156, fbxa-16, fbxa-161, fbxa-162, fbxa-163, fbxa-167, fbxa-17,
fbxa-170, fbxa-171, fbxa-172, fbxa-174, fbxa-179, fbxa-181, fbxa-183, fbxa-188, fbxa-189, fbxa-195, fbxa-2, fbxa-201, fbxa-206, fbxa-21, fbxa-210, fbxa-215, fbxa-218, fbxa-224, fbxa-23, fbxa-24, fbxa-29, fbxa-30, fbxa-36, fbxa-4, fbxa-43,
fbxa-46, fbxa-47, fbxa-54, fbxa-57, fbxa-65, fbxa-66, fbxa-69, fbxa-72, fbxa-73, fbxa-81, fbxa-83, fbxa-84, fbxa-86, fbxa-9, fbxa-91, fbxa-92, fbxa-98, fbxb-1, fbxb-101, fbxb-102, fbxb-105, fbxb-114, fbxb-115, fbxb-119, fbxb-12,
fbxb-16, fbxb-20, fbxb-21, fbxb-24, fbxb-25, fbxb-26, fbxb-32, fbxb-33, fbxb-34, fbxb-36, fbxb-37, fbxb-39, fbxb-40, fbxb-42, fbxb-43, fbxb-45, fbxb-46, fbxb-47, fbxb-48, fbxb-49, fbxb-5, fbxb-50, fbxb-51, fbxb-53, fbxb-54,
fbxb-55, fbxb-58, fbxb-6, fbxb-64, fbxb-70, fbxb-72, fbxb-75, fbxb-76, fbxb-77, fbxb-78, fbxb-82, fbxb-83, fbxb-84, fbxb-86, fbxb-88, fbxb-92, fbxb-95, fbxb-96, fbxb-99, fbxc-14, fbxc-16, fbxc-24, fbxc-25, fbxc-26, fbxc-32,
fbxc-33, fbxc-34, fbxc-35, fbxc-37, fbxc-44, fbxc-45, fbxc-49, fbxc-53, fbxl-3, fbxl-4, fce-1, fcho-1, fdgt-1, fdgt-2, fdps-1, fdr-1, fem-3, fer-1, ferl-1, fib-1, fig-1, fip-1, fip-6, fipp-1, fipr-1,
fipr-10, fipr-11, fipr-12, fipr-15, fipr-17, fipr-2, fipr-20, fipr-23, fipr-3, fipr-5, fipr-9, fis-1, fitm-2, fkb-2, fkb-6, fkb-8, fkh-3, fkh-6, fkh-7, fkh-8, flap-1, flcn-1, flh-1, flh-2, flor-1,
flp-12, flp-13, flp-15, flp-16, flp-17, flp-18, flp-20, flp-23, flp-24, flp-26, flp-28, flp-4, fmi-1, fmo-1, fmo-2, fnci-1, fnip-2, fnta-1, fntb-1, folt-1, folt-2, fos-1, fpn-1.1, fpn-1.2, fpn-1.3,
fre-1, frg-1, frl-1, frm-3, frm-5.2, frm-7, frm-8, frpr-17, frpr-19, frpr-21, frpr-3, frpr-4, frpr-5, frpr-7, frpr-8, fsn-1, ftn-1, ftn-2, ftt-2, fubl-1, fubl-3, fubl-4, fut-2, fut-6, fzo-1,
fzr-1, fzy-1, gab-1, gad-1, gadr-2, gadr-6, gap-2, gar-3, garr-1, gas-1, gasr-8, gba-3, gbas-1, gbb-2, gbf-1, gbh-1, gcc-1, gcc-2, gck-2, gcl-1, gcn-1, gcp-2.3, gcs-1, gcsh-2, gcy-1,
gcy-12, gcy-13, gcy-14, gcy-17, gcy-20, gcy-25, gcy-28, gcy-33, gcy-4, gcy-5, gcy-6, gei-13, gei-18, gei-6, gex-2, gex-5, gfat-1, gfrp-1, gid-1, gid-8, git-1, glam-2, glb-10, glb-12, glb-13,
glb-16, glb-22, glb-25, glb-28, glb-33, glb-4, glb-5, glb-6, glb-8, glc-4, glct-3, gld-1, gld-2, gld-3, gldi-4, gldi-6, gldi-7, gldi-9, glel-1, glh-1, glh-3, glit-1, gln-1, gln-5, gln-6,
glna-1, glna-3, glo-3, glo-4, glod-4, glp-1, glr-1, glr-10, glr-2, glr-4, glr-5, glr-7, glrx-21, glrx-22, glrx-3, glrx-5, glt-6, gly-1, gly-16, gly-18, gly-3, gly-7, gly-8, gmap-2, gmeb-2,
gmpr-1, gnrr-2, goa-1, gob-1, gogo-1, golg-4, golg-5, gon-1, gon-2, gon-4, gop-2, got-1.1, got-1.2, got-1.3, got-2.1, got-2.2, gpa-1, gpa-10, gpa-11, gpa-13, gpa-14, gpa-17, gpa-2, gpa-4, gpa-8,
gpb-1, gpch-1, gpcp-1, gpcp-2, gpd-2, gpdh-2, gpla-1, gpx-6, gpx-7, gras-1, grd-1, grd-8, grd-9, grdn-1, grk-2, grl-1, grl-11, grl-12, grl-16, grl-17, grl-18, grl-19, grl-22, grl-23, grl-26,
grl-30, grl-5, grl-7, grld-1, grsp-1, grsp-2, gsa-1, gsnl-1, gsp-1, gsp-2, gsp-3, gst-13, gst-16, gst-17, gst-18, gst-2, gst-21, gst-22, gst-24, gst-26, gst-27, gst-28, gst-30, gst-34, gst-35,
gst-37, gst-42, gst-44, gst-9, gstk-1, gtbp-1, gtf-2E2, gtf-2H3, gtnt-12, gtnt-16, gtnt-17, gtnt-18, gtnt-19, gtnt-20, gtnt-22, gtnt-24, gtnt-3, gtnt-32, gtnt-33, gtnt-36, gtnt-39, gtnt-4, gtnt-44, gtnt-45, gtnt-46,
gtnt-47, gtnt-5, gtnt-51, gtnt-54, gtnt-57, gtnt-7, gtnt-8, gtr-1, H01G02.4, H01M10.1, H02F09.2, H02F09.3, H03A11.2, H03G16.1, H04D03.2, H04M03.11, H04M03.12, H05C05.3, H05L14.2, H06A10.1, H06H21.36, H06H21.8, H06I04.5, H09F14.1, H10D12.2,
H10D18.1, H10D18.6, H10E21.5, H11E01.3, H12D21.3, H12D21.6, H12I13.3, H12I13.5, H12I19.115, H14N18.2, H14N18.4, H16D19.3, H17B01.2, H19J13.2, H20J04.9, H21P03.10, H23N18.5, H24K24.2, H25K10.1, H25K10.4, H25P06.5, H27A22.1, H27M09.5, H28G03.2, H29C22.1,
H31G24.3, H32C10.1, H35B03.2, H35N09.2, H40L08.2, H40L08.3, H41C03.2, H42K12.3, haao-1, hadb-1, haf-3, haf-4, haf-8, hal-3, haly-1, ham-3, hap-1, har-1, har-2, hasp-1, hbl-1, hcf-1, hch-1, hcp-3, hda-2,
hdl-1, hen-1, hex-2, hgap-2, hgo-1, hhat-1, hic-1, hif-1, hil-1, hil-2, hil-8, him-10, him-17, him-18, him-3, him-4, him-5, hinf-1, hint-1, hir-1, hira-1, his-11, his-12, his-27, his-34,
his-37, his-40, his-43, his-45, his-46, his-47, his-48, his-49, his-55, his-56, his-57, his-58, his-62, his-63, his-64, his-65, his-66, his-70, his-71, his-73, hlb-1, hlh-1, hlh-10, hlh-12, hlh-13,
hlh-15, hlh-16, hlh-17, hlh-19, hlh-34, hlh-4, hlh-6, hlh-8, hmg-1.1, hmg-1.2, hmg-11, hmg-3, hmg-4, hmg-5, hmit-1.1, hmit-1.3, hmr-1, hnd-1, hosl-1, hot-3, hot-5, hot-6, hot-9, hphd-1, hpk-1,
hpl-1, hpl-2, hpo-12, hpo-2, hpo-30, hpo-35, hpo-36, hpo-40, hpo-7, hrde-1, hrde-2, hrg-14, hrg-3, hrg-5, hrg-9, hrpa-1, hrpc-1, hrpk-1, hrpr-1, hrpu-1, hsb-1, hsd-3, hsf-1, hsp-1, hsp-12.1,
hsp-12.6, hsp-16.1, hsp-16.11, hsp-16.2, hsp-16.41, hsp-16.48, hsp-16.49, hsp-25, hsp-4, hsp-43, hsp-90, hsr-9, hst-6, htas-1, htip-2, htp-3, htt-1, hum-1, hum-2, hum-5, hum-7, hut-1, hxk-1, hyl-1, icd-1,
icl-1, icln-1, icpp-55, idh-1, idpa-3, idpb-4, idpc-1, idpc-3, idpc-4, idpp-1, idpp-13, idpp-2, idpp-5, idpp-8, idpp-9, ifa-4, ifas-1, ifc-1, ift-20, ifta-1, ifta-2, igcm-1, igcm-3, igdb-1, igeg-1,
igeg-2, ikb-1, ilc-17.1, ilkp-1, ilys-2, ilys-5, ilys-6, ima-1, imb-2, immt-1, immt-2, imp-2, imph-1, inpp-1, ins-11, ins-15, ins-17, ins-2, ins-20, ins-23, ins-28, ins-3, ins-32, ins-33, ins-34,
ins-35, ins-36, ins-37, ins-39, ins-7, ins-8, insc-1, ints-11, ints-3, ints-7, inx-10, inx-11, inx-13, inx-16, inx-19, inx-2, inx-7, inx-8, ipla-2, ipla-3, ipla-5, ipla-6, ipmk-1, irg-2, irg-4,
irk-3, irld-11, irld-13, irld-19, irld-20, irld-21, irld-23, irld-25, irld-26, irld-28, irld-31, irld-32, irld-38, irld-42, irld-50, irld-56, irld-57, irld-60, irld-61, irld-64, irld-7, irx-1, iscu-1, isp-1, ist-1,
istr-1, isw-1, itsn-1, itx-1, ivd-1, jac-1, jbts-14, jip-1, jmjd-2, jmjd-3.3, jmjd-4, jnk-1, jud-4, jun-1, K01A11.1, K01A12.2, K01A12.3, K01A2.3, K01A2.4, K01A2.5, K01A6.4, K01A6.5, K01A6.7, K01A6.8, K01C8.2,
K01D12.1, K01D12.10, K01D12.15, K01D12.5, K01D12.8, K01D12.9, K01G5.10, K02A2.1, K02A6.3, K02B2.6, K02D10.2, K02D10.3, K02D10.4, K02D10.8, K02E10.4, K02E10.6, K02E10.7, K02E11.3, K02E2.6, K02E7.11, K02E7.6, K02E7.7, K02F2.5, K02F3.2, K02F3.9,
K02F6.4, K02F6.7, K02H11.9, K03A11.6, K03B4.2, K03B4.9, K03B8.11, K03B8.4, K03C7.3, K03D3.5, K03D7.9, K03H1.11, K03H4.2, K03H6.4, K03H9.1, K04A8.2, K04C2.2, K04C2.8, K04F1.9, K04F10.3, K04F10.7, K04G11.3, K04G2.12, K04G2.7, K04G7.1,
K04H8.3, K05B2.4, K05C4.10, K05C4.3, K05C4.9, K05D4.9, K05F6.12, K05F6.14, K05F6.4, K05F6.8, K06A4.10, K06A4.6, K06A4.7, K06A5.2, K06A9.2, K06B4.15, K06B4.3, K06B9.2, K06H6.1, K06H6.5, K06H7.8, K07A1.10, K07A1.13, K07A1.20, K07A1.5,
K07A12.1, K07B1.4, K07C11.10, K07C11.8, K07C5.13, K07C5.2, K07D4.4, K07D4.5, K07E12.2, K07E3.1, K07E8.6, K07E8.7, K07F5.17, K07F5.6, K07G5.4, K07H8.2, K07H8.5, K07H8.8, K07H8.9, K08B4.7, K08C7.1, K08C9.2, K08C9.5, K08C9.9, K08D8.1,
K08D8.9, K08E4.2, K08E4.4, K08E4.7, K08E4.8, K08E5.6, K08E7.6, K08E7.8, K08F11.1, K08F4.3, K08F8.7, K08F9.4, K08H2.3, K08H2.4, K08H2.7, K09A9.8, K09B11.5, K09C4.1, K09C4.2, K09C4.4, K09C4.7, K09C4.9, K09C6.1, K09C6.8, K09C8.2,
K09C8.7, K09C8.8, K09C8.9, K09D9.11, K09D9.12, K09E3.4, K09E3.7, K09E4.4, K09F6.11, K09H11.11, K09H11.15, K09H11.6, K09H9.1, K09H9.5, K09H9.9, K10B3.5, K10B4.1, K10C2.6, K10C2.7, K10C3.4, K10C8.4, K10C9.9, K10D11.2, K10D11.3, K10D11.4,
K10D11.6, K10D2.5, K10D3.4, K10D3.6, K10D6.3, K10G4.10, K10G6.9, K10G9.2, K10H10.6, K10H10.9, K11D12.11, K11D12.13, K11D12.6, K11D9.3, K11E4.1, K11E8.7, K11G12.6, K11G9.5, K11H12.1, K11H12.10, K11H12.11, K11H12.4, K11H12.7, K11H3.2, K11H3.3,
K12B6.11, K12B6.9, K12G11.6, K12H6.12, K12H6.5, K12H6.6, K12H6.8, kap-1, kat-1, kbp-2, kca-1, kcc-2, kcc-3, kcnl-1, kcnl-4, kel-20, ketn-1, kin-1, kin-15, kin-19, kin-2, kin-20, kin-21, kin-23, kin-24,
kin-26, kin-29, kin-3, kin-9, klc-1, klf-2, klf-3, klo-1, klp-10, klp-12, klp-17, klp-18, klp-3, klp-4, klp-7, klu-1, klu-2, kmo-1, kmo-2, knl-1, knl-2, kqt-2, kqt-3, kreg-1, krr-1,
kvs-2, kvs-4, kvs-5, kxd-1, laat-1, lab-1, lab-2, lact-3, lact-6, lact-8, lact-9, lag-1, lag-2, lam-2, lars-2, latd-1, lbp-2, lbp-4, lbp-9, lcmt-1, ldb-1, ldh-1, lec-10, lec-11, lec-2,
lec-3, lec-5, lec-8, lelo-1, lelo-3, lelo-4, lem-3, leo-1, let-23, let-268, let-355, let-391, let-4, let-504, let-522, let-607, let-653, let-70, let-716, let-767, let-805, let-858, letm-1, lev-10, lev-11,
lgc-12, lgc-19, lgc-20, lgc-24, lgc-26, lgc-31, lgc-34, lgc-38, lgc-4, lgc-41, lgc-47, lgc-5, lgc-50, lgc-51, lgc-58, lgc-7, lgc-8, lgg-3, lgl-1, lgmn-1, lhpp-1, lias-1, lid-1, lido-1, lido-10,
lido-11, lido-12, lido-14, lido-15, lido-16, lido-17, lido-18, lido-6, lig-4, lim-7, lin-13, lin-15B, lin-18, lin-2, lin-23, lin-24, lin-28, lin-29, lin-32, lin-35, lin-36, lin-37, lin-39, lin-40, lin-42,
lin-45, lin-46, lin-48, lin-52, lin-61, lin-66, lin-9, linc-1, linc-114, linc-29, linc-97, lipl-3, lips-1, lips-12, lips-15, lips-17, lips-5, lips-6, lips-8, lipt-1, lir-2, lit-1, lmbr-1, lmd-2, lmd-4,
lmtr-2, lon-1, lon-2, lon-3, lon-8, lonp-1, lpd-5, lpin-1, lpr-1, lpr-2, lpr-4, lpr-5, lpr-6, lrch-1, lro-1, lron-11, lron-13, lron-15, lron-2, lron-6, lron-9, lrp-2, lrpc-1, lrpr-1, lrr-1,
lrx-1, lsm-8, lst-1, lst-2, lst-4, lsy-12, lsy-13, ltah-1.1, luc-7L, lurp-2, lurp-3, lurp-4, lys-5, lys-8, lys-9, lyst-1, M01B2.12, M01E11.1, M01E5.1, M01E5.4, M01F1.8, M01G12.14, M01G5.1, M02D8.3, M02D8.5,
M02E1.1, M02F4.1, M02F4.2, M02H5.8, M03A1.3, M03A1.8, M03A8.3, M03B6.1, M03B6.3, M03B6.4, M03C11.3, M03C11.9, M03D4.4, M03E7.2, M03E7.3, M03F4.4, M03F4.6, M04C3.5, M04C7.3, M04C9.1, M04C9.3, M04D5.3, M04D8.7, M04G7.1, M04G7.2,
M05D6.5, M05D6.8, M106.2, M106.3, M110.10, M110.8, M116.1, M116.2, M116.5, M117.3, M151.1, M153.3, M153.5, M163.10, M163.11, M163.7, M163.8, M176.4, M18.6, M28.2, M28.4, M28.8, M57.1, M60.7, M79.2,
maa-1, mab-20, mab-21, mab-23, mab-5, madf-11, madf-2, madf-3, madf-4, madf-9, maea-1, maf-1, magi-1, mai-1, mak-1, mam-1, mam-4, mam-6, mam-8, manf-1, mans-2, maoc-1, maph-1.1, maph-1.3, marb-1,
marc-1, marc-5, marc-6, marg-1, mask-1, mat-1, mat-3, math-1, math-11, math-15, math-17, math-2, math-24, math-25, math-31, math-33, math-34, math-35, math-46, math-49, math-5, math-50, math-6, math-8, mau-2,
mau-8, max-1, max-2, mbf-1, mbk-1, mboa-2, mboa-5, mboa-7, mca-1, mcm-10, mcm-2, mcm-3, mcm-6, mct-4, mct-5, mct-6, mctp-1, mdf-1, mdl-1, mdt-10, mdt-15, mdt-20, mdt-22, mdt-27, mdt-28,
mdt-29, mdt-30, mdt-31, mdt-4, mdt-6, mdt-9, mec-1, mec-10, mec-14, mec-19, mec-2, mec-3, mec-4, mec-7, mec-9, meg-2, meg-3, meic-1, mel-26, mel-32, mel-46, melo-2, memb-2, memi-3, mes-6,
mesp-1, met-1, met-2, metl-9, mett-10, mev-1, mex-3, mfb-1, mff-2, mfsc-1, mfsd-10, mfsd-11, mfsd-6, mfsd-8.2, mfsd-8.3, mfsd-8.4, mfsd-8.5, mgl-1, mgrn-1, mics-1, mig-17, mig-18, mig-2, mig-22, mig-32,
mina-1, mip-2, mir-8199, miro-2, mis-12, misc-1, miz-1, mks-1, mks-6, mksr-1, mksr-2, mlc-3, mlc-4, mls-1, mlt-2, mlt-7, mltn-11, mltn-12, mltn-13, mltn-4, mltn-7, mltn-8, mltn-9, mmaa-1, mmad-1,
mmcm-1, mml-1, mnk-1, mnp-1, moa-2, mob-2, mob-4, moc-3, moc-5, mod-1, mod-5, moe-3, mog-1, mog-5, mogs-1, morc-1, mpc-1, mpc-2, mpdu-1, mpk-2, mps-2, mpst-1, mpst-3, mpst-4, mpst-6,
mpz-5, mrck-1, mrp-1, mrp-6, mrp-7, mrp-8, mrpl-12, mrpl-16, mrpl-18, mrpl-19, mrpl-2, mrpl-23, mrpl-34, mrpl-39, mrpl-4, mrpl-41, mrpl-44, mrpl-51, mrpl-55, mrpl-9, mrps-10, mrps-15, mrps-17, mrps-18B, mrps-21,
mrps-24, mrps-31, mrps-6, mrrf-1, msd-1, msd-3, msp-10, msp-32, msp-33, msp-49, msp-51, msp-53, msp-56, msp-74, msp-76, msrp-1, msrp-4, msrp-7, mstr-1, mstr-2, mtch-1, mtcl-1, mtcu-1, mtcu-2, mtig-1,
mtm-10, mtm-3, mtm-5, mtp-18, mtpn-1, mtre-1, mtss-1, mua-3, mup-4, mus-101, mus-81, mut-14, mut-15, mut-16, mutd-1, mvk-1, mxl-1, mxt-1, myo-2, myo-3, myo-5, myo-6, myrf-1, myrf-2, mzt-1,
nac-1, nape-1, nas-1, nas-10, nas-14, nas-15, nas-16, nas-18, nas-19, nas-2, nas-24, nas-28, nas-29, nas-32, nas-33, nas-37, nas-39, nas-6, nas-9, natb-1, natc-2, natc-3, nath-10, nbet-1, nbs-1,
nca-2, nccd-1, nck-1, ncl-1, ncr-1, ncs-4, ncx-8, ncx-9, ndab-1, ndk-1, ndua-7, ndub-11, ndub-5, ndub-6, nduc-2, nduf-11, nduf-2.2, ndus-8, ndx-3, ndx-4, ndx-6, ndx-7, ndx-8, ned-8, nekl-2,
nekl-4, nemt-1, nep-1, nep-11, nep-14, nep-16, nep-2, nep-21, nep-22, nep-23, nep-26, nep-5, nep-8, nepr-1, neto-1, nex-1, nft-1, nfx-1, nfya-2, nfyb-1, ngn-1, ngp-1, nhl-2, nhr-100, nhr-101,
nhr-102, nhr-105, nhr-106, nhr-11, nhr-115, nhr-116, nhr-118, nhr-12, nhr-123, nhr-124, nhr-125, nhr-126, nhr-127, nhr-130, nhr-135, nhr-139, nhr-141, nhr-147, nhr-155, nhr-159, nhr-161, nhr-162, nhr-165, nhr-166, nhr-167,
nhr-168, nhr-169, nhr-170, nhr-173, nhr-175, nhr-176, nhr-179, nhr-183, nhr-185, nhr-187, nhr-189, nhr-199, nhr-2, nhr-206, nhr-207, nhr-208, nhr-212, nhr-214, nhr-215, nhr-220, nhr-221, nhr-222, nhr-228, nhr-229, nhr-231,
nhr-234, nhr-235, nhr-237, nhr-238, nhr-242, nhr-244, nhr-25, nhr-254, nhr-26, nhr-260, nhr-261, nhr-262, nhr-264, nhr-266, nhr-268, nhr-27, nhr-272, nhr-275, nhr-278, nhr-28, nhr-282, nhr-283, nhr-287, nhr-290, nhr-291,
nhr-31, nhr-35, nhr-37, nhr-38, nhr-4, nhr-46, nhr-49, nhr-5, nhr-50, nhr-51, nhr-52, nhr-6, nhr-60, nhr-62, nhr-63, nhr-66, nhr-68, nhr-7, nhr-71, nhr-77, nhr-80, nhr-88, nhr-89, nhr-9, nhr-90,
nhr-91, nhr-94, nhx-1, nhx-8, nid-1, nimk-1, nipi-3, nipi-4, nkat-3, nkb-2, nkcc-1, nlf-1, nlp-1, nlp-12, nlp-13, nlp-16, nlp-17, nlp-18, nlp-21, nlp-22, nlp-25, nlp-27, nlp-31, nlp-33, nlp-41,
nlp-45, nlp-46, nlp-47, nlp-51, nlp-53, nlp-55, nlp-56, nlp-57, nlp-58, nlp-66, nlp-67, nlp-68, nlp-70, nlp-76, nlp-90, nmad-1, nmgp-1, nmr-1, nmtn-1, nmur-1, nmy-2, noah-2, nob-1, nog-1, nol-10,
nol-16, nol-53, nol-56, nol-6, nop-1, npa-1, npax-1, nphp-1, nphp-4, npp-10, npp-15, npp-16, npp-18, npp-19, npp-21, npp-27, npp-3, npp-5, npr-10, npr-13, npr-18, npr-19, npr-20, npr-21, npr-22,
npr-24, npr-25, npr-3, npr-33, npr-38, npr-39, npr-40, npr-45, npr-9, nprl-3, nra-3, nrf-5, nrf-6, nrfl-1, nrsn-1, nrx-1, nse-4, nsf-1, nspa-2, nspa-4, nspa-5, nspa-9, nspb-1, nspb-10, nspb-11,
nspb-12, nspb-2, nspb-3, nspb-4, nspb-8, nspb-9, nspd-10, nspd-4, nspe-1, nspe-3, nspe-6, nspe-7, nspg-10, nspg-11, nspg-13, nspg-5, nspg-7.1, nspg-8, nsph-1.1, nsph-1.2, nsph-2, nsph-3.1, nsph-4.1, nsph-4.2, nsph-4.3,
nssp-1, nssp-13, nssp-16, nssp-17, nssp-18, nssp-20, nssp-21, nssp-25, nssp-28, nssp-29, nssp-3, nssp-30, nssp-33, nssp-4, nssp-41, nssp-42, nssp-46, nssp-48, nssp-52, nssp-62, nssp-66, nssp-67, nssp-71, nssp-73, nssp-77,
nssp-79, nssp-8, nssp-80, nssp-84, nssp-90, nssp-91, nstp-1, nstp-2, nstp-3, nstp-8, nstp-9, nsun-2, nsy-7, nta-1, nte-1, nte-2, nth-1, ntl-2.1, ntr-1, ntr-2, nuaf-1, nuaf-7, nubp-1, nucb-1, nud-1,
nud-2, num-1, numr-1, nuo-2, nurf-1, nxf-1, nyn-1, nyn-2, nyn-3, oac-11, oac-12, oac-14, oac-16, oac-19, oac-20, oac-22, oac-23, oac-24, oac-25, oac-26, oac-27, oac-28, oac-3, oac-38, oac-40,
oac-41, oac-46, oac-49, oac-5, oac-54, oac-56, oac-59, oac-6, oac-60, obr-1, obr-2, obr-3, obr-4, ocam-1, ocr-1, oct-1, odd-2, oef-1, oga-1, ogdh-1, ogdh-2, ogr-2, oig-1, oig-2, oig-4,
oops-1, ops-1, orai-1, osm-1, osm-10, osm-5, osm-7, osm-9, osta-2, ostf-4, otpl-1, otpl-2, otpl-3, otpl-4, otpl-6, otpl-8, otub-1, otub-3, paa-1, pabp-2, pac-1, pacs-1, pafo-1, pag-3, pah-1,
pak-2, pal-1, pals-17, pals-2, pals-20, pals-23, pals-24, pals-25, pals-30, pals-31, pals-32, panl-3, paqr-2, paqr-3, par-5, parg-1, parg-2, parn-2, pas-6, pas-7, pash-1, pat-4, pat-6, pat-9, patr-1,
pbs-2, pbs-3, pbs-5, pbs-6, pcaf-1, pcca-1, pch-2, pcp-3, pcrg-1, pct-1, pcyt-1, pcyt-2.2, PDB1.1, pdcd-2, pde-2, pdi-1, pdi-3, pdk-1, pdl-1, pek-1, peli-1, penr-1, pepm-1, pept-1, perm-2,
perm-4, perm-5, pes-1, pes-10, pes-2.1, pes-2.2, pes-5, pes-8, pes-9, pezo-1, pfas-1, pfd-4, pfk-1.1, pfk-1.2, pfn-2, pfn-3, pfs-2, pfut-1, pgam-5, pgap-1, pgl-2, pgm-1, pgm-2, pgp-4, pgp-6,
pgp-8, pgph-3, pha-2, pha-4, phac-1, phat-1, phat-2, phat-3, phat-4, phat-5, phat-7, phdh-1, phf-30, phf-31, phf-33, phf-34, phf-5, phip-1, phka-1, pho-10, pho-11, pho-13, pho-5, pho-6, pho-7,
pho-8, php-3, phy-2, picc-1, pid-4, pid-5, pifk-1A, pifk-1B, pigb-1, pigc-1, pigg-1, pigk-1, pigl-1, pigq-1, pigt-1, pigw-1, pigx-1, piit-1, pik-1, pin-2, pipp-4P, pisy-1, pitp-1, pitr-1, pitr-3,
pkc-2, pkd-2, pkg-2, pkhm-2, pks-1, plag-15, plc-1, plep-1, plg-1, plk-2, plk-3, plpr-1, plx-1, pmp-3, pmp-5, pmpl-1, pms-2, pmt-1, pnc-1, pnc-2, pnk-1, pnk-4, pnn-1, pole-1, pole-2,
pole-3, polq-1, poml-1, poml-2, poml-4, pop-1, popl-1, popl-7, pos-1, pot-1, ppk-2, ppm-1.A, ppm-1.D, ppm-1.H, ppm-2, pptr-2, pqm-1, pqn-10, pqn-11, pqn-15, pqn-16, pqn-18, pqn-2, pqn-20, pqn-21,
pqn-22, pqn-24, pqn-25, pqn-26, pqn-31, pqn-35, pqn-36, pqn-39, pqn-51, pqn-52, pqn-53, pqn-54, pqn-57, pqn-59, pqn-63, pqn-68, pqn-71, pqn-72, pqn-73, pqn-8, pqn-83, pqn-84, pqn-88, pqn-92, pqn-94,
pqn-96, prde-1, prdh-1, prdx-6, prel-3, prg-2, prhg-1, prmt-5, prmt-7, prmt-9, prp-17, prp-39, prp-4, prp-6, prp-8, prp-9, prx-1, prx-10, prx-19, prx-3, prx-5, psd-1, psf-2, psme-4, pssy-1,
pst-1, pstk-1, ptc-1, ptc-2, ptp-1, ptp-3, ptp-4A2, ptps-1, ptr-1, ptr-13, ptr-14, ptr-15, ptr-16, ptr-17, ptr-2, ptr-22, ptr-24, ptr-25, ptr-3, ptr-4, ptr-5, ptr-9, ptrg-1, pud-2.1, pud-2.2,
pud-4, pudl-1, pudl-2, puf-12, puf-4, puf-5, puf-6, puf-8, pugs-11, pugs-3, pugs-5, pugs-7, pugs-8, pup-3, pxf-1, pxl-1, pxn-2, pycr-4, pygl-1, pygo-1, pyp-1, pyr-1, pyt-1, pzf-1, pzls-1,
R01B10.2, R01E6.2, R01E6.5, R01H10.4, R01H2.1, R01H2.7, R01H2.8, R02C2.7, R02D5.10, R02D5.8, R02E12.5, R02E4.1, R02E4.3, R02F11.1, R02F2.5, R02F2.6, R03A10.5, R03D7.15, R03G8.1, R03G8.3, R03G8.4, R03H10.4, R03H10.5, R03H10.6, R04A9.1,
R04A9.3, R04A9.9, R04B3.1, R04B3.2, R04B3.3, R04B5.11, R04B5.5, R04B5.6, R04D3.2, R04D3.3, R04E5.7, R04F11.2, R04F11.3, R04F11.5, R05A10.3, R05A10.4, R05A10.7, R05D3.3, R05D3.6, R05F9.7, R05G6.10, R05G9.1, R05G9.3, R05H10.7, R06A10.4,
R06C1.4, R06C7.2, R06C7.6, R06F6.8, R07A4.2, R07A4.3, R07A4.4, R07B1.11, R07B1.13, R07B1.7, R07B1.9, R07B7.10, R07B7.6, R07B7.9, R07C12.1, R07D5.2, R07E3.1, R07E3.4, R07E4.1, R07E5.17, R07G3.7, R07H5.11, R07H5.9, R08A2.9, R08C7.1,
R08D7.4, R08D7.5, R08E3.2, R08E3.3, R08F11.1, R08F11.7, R09A8.1, R09A8.5, R09A8.9, R09B5.11, R09D1.12, R09D1.13, R09E10.10, R09E10.13, R09E10.5, R09E10.6, R09E10.8, R09H10.2, R102.6, R102.8, R105.1, R106.1, R106.5, R107.2, R10D12.1,
R10D12.10, R10D12.8, R10E11.6, R10E12.2, R10E4.11, R10E8.8, R10F2.5, R10H1.1, R10H10.4, R11.3, R11.4, R119.1, R119.3, R11A8.1, R11D1.13, R11D1.2, R11F4.2, R11G1.7, R11G10.4, R11H6.2, R11H6.5, R12A1.3, R12B2.7, R12C12.4, R12C12.5,
R12C12.7, R12C12.9, R12E2.13, R12E2.6, R13A1.10, R13A5.7, R13D11.11, R13D11.3, R13D11.4, R13D7.2, R13H4.7, R13H9.6, R144.11, R148.3, R151.8, R160.10, R160.3, R160.4, R160.6, R186.3, R193.1, R193.2, R31.2, R52.6, R53.5,
R53.8, R74.7, rab-1, rab-10, rab-11.1, rab-11.2, rab-14, rab-19, rab-21, rab-3, rab-33, rab-5, rab-8, rabi-1, rabr-2, rabr-4, rabs-5, rack-1, rad-51, rad-8, rae-1, raga-1, ral-1, ran-3, rap-1,
rars-2, rba-1, rbbp-5, rbd-1, rbf-1, rbg-3, rbm-22, rbm-25, rbm-5, rbmx-2, rbr-2, rbx-1, rcan-1, rcor-1, rde-1, rde-10, rde-11, rde-12, rde-3, rde-4, rdl-1, rdy-2, ref-2, rei-2, repo-1,
rer-1, rev-3, rfc-2, rfc-4, rfgp-2, rfip-1, rfl-1, rft-1, rfth-1, rga-1, rga-3, rga-4, rga-6, rgs-10, rgs-11, rgs-4, rgs-5, rgs-9, rha-1, rha-2, rhi-1, rho-1, ribo-1, ric-3, ric-7,
ric-8, rif-1.2, rig-1, rig-3, rig-5, rike-1, rin-1, riok-3, rips-1, rlbp-1, rmd-2, rme-4, rme-6, rme-8, rmh-1, rmh-2, rml-3, rml-5, rnf-121, rnf-5, rnh-1.3, rnp-2, rnp-4, rnp-7, rnp-8,
rnr-1, rnr-2, rnt-1, rod-1, rom-2, rop-1, rpa-2, rpb-11, rpb-8, rpb-9, rpc-1, rpc-11, rpc-25, rpl-10L, rpl-11.1, rpl-13A, rpl-14, rpl-15, rpl-17, rpl-21, rpl-23, rpl-27A, rpl-30, rpl-32, rpl-34,
rpl-35, rpl-5, rpl-6, rpl-7, rpl-9, rplp-1, rpm-1, rpms-1, rpn-1, rpn-11, rpn-12, rpn-13, rpn-2, rpn-5, rpn-6.1, rpn-7, rpn-8, rpn-9, rpoa-12, rpoa-2, rps-10, rps-11, rps-12, rps-13, rps-17,
rps-18, rps-19, rps-23, rps-27, rps-4, rps-8, rpsa-1, rpt-3, rpt-4, rpt-5, rrf-2, rrf-3, rrp-1, rrp-8, rrsr-1, rsd-3, rsd-6, rsp-4, rsp-5, rsy-1, rtcb-1, rtfo-1, ruvb-2, sacy-1, saeg-1,
saeg-2, sam-10, samp-1, sams-4, sap-49, sart-3, sas-5, sax-1, sax-3, sbt-1, scav-1, scav-2, scav-3, scc-1, scc-2, scd-1, scl-10, scl-11, scl-13, scl-14, scl-15, scl-19, scl-24, scl-25, scl-27,
scl-5, scl-7, scly-1, sco-1, scp-1, scpl-1, scpl-3, scpl-4, scrm-2, scrm-3, scyl-1, sdc-1, sdha-2, sdhd-1, sdpn-1, sdz-11, sdz-13, sdz-15, sdz-16, sdz-20, sdz-21, sdz-23, sdz-26, sdz-28, sdz-31,
sdz-33, sdz-5, sdz-6, sdz-8, seb-2, seb-3, sec-10, sec-11, sec-20, sec-23, sec-3, sec-31, sec-61.A, sec-8, sek-3, sel-1, sel-10, sel-13, sel-15, sel-2, sel-5, sel-7, sel-9, seld-1, selt-1.1,
selt-1.2, sem-2, sem-5, sepa-1, ser-2, ser-5, ser-7, set-10, set-11, set-12, set-15, set-18, set-2, set-20, set-21, set-22, set-24, set-25, set-3, set-31, set-32, set-33, set-5, set-6, set-8
